# MntR iModulon

Organism: Bacillus subtilis 168
Source: iModulonDB, dataset modulome
Method: independent component analysis of an RNA expression compendium
Expression variance explained: 0.54%

Member genes:
- mntH (BSU_04360): manganese transporter (proton symport)) [Inorganic ion transport and metabolism]
- mntD (BSU_30740): manganese [SW|ABC transporter] (permease) [Inorganic ion transport and metabolism]
- mntC (BSU_30750): manganese [SW|ABC transporter] (membrane protein) [Inorganic ion transport and metabolism]
- mntB (BSU_30760): manganese [SW|ABC transporter] (ATP-binding protein) [Inorganic ion transport and metabolism]
- mntA (BSU_30770): manganese [SW|ABC transporter] (binding protein) [Inorganic ion transport and metabolism]

Regulator: MntR
Category: Homeostasis
Overlap with the known regulon: precision 100%, recall 71%
